Organism: Homo sapiens
Source: Harmonizome dataset GO Molecular Function Annotations 2025
Set type: molecular function
Association: gene-molecular function associations from curated gene annotations
Measurement: association by literature curation

Genes (48):
- ANO1 (anoctamin 1)
- ANO10 (anoctamin 10)
- ANO2 (anoctamin 2)
- ANO3 (anoctamin 3)
- ANO4 (anoctamin 4)
- ANO5 (anoctamin 5)
- ANO6 (anoctamin 6)
- ANO7 (anoctamin 7)
- ANO8 (anoctamin 8)
- ANO9 (anoctamin 9)
- AQP6 (aquaporin 6)
- BEST1 (bestrophin 1)
- BEST2 (bestrophin 2)
- BEST3 (bestrophin 3)
- BEST4 (bestrophin 4)
- CFTR (CF transmembrane conductance regulator)
- CLCA1 (chloride channel accessory 1)
- CLCA2 (chloride channel accessory 2)
- CLCA4 (chloride channel accessory 4)
- GABRA1 (gamma-aminobutyric acid type A receptor subunit alpha1)
- GABRA2 (gamma-aminobutyric acid type A receptor subunit alpha2)
- GABRA3 (gamma-aminobutyric acid type A receptor subunit alpha3)
- GABRA4 (gamma-aminobutyric acid type A receptor subunit alpha4)
- GABRA5 (gamma-aminobutyric acid type A receptor subunit alpha5)
- GABRA6 (gamma-aminobutyric acid type A receptor subunit alpha6)
- GABRB1 (gamma-aminobutyric acid type A receptor subunit beta1)
- GABRB2 (gamma-aminobutyric acid type A receptor subunit beta2)
- GABRB3 (gamma-aminobutyric acid type A receptor subunit beta3)
- GABRE (gamma-aminobutyric acid type A receptor subunit epsilon)
- GABRG1 (gamma-aminobutyric acid type A receptor subunit gamma1)
- GABRG2 (gamma-aminobutyric acid type A receptor subunit gamma2)
- GABRG3 (gamma-aminobutyric acid type A receptor subunit gamma3)
- GABRP (gamma-aminobutyric acid type A receptor subunit pi)
- GABRQ (gamma-aminobutyric acid type A receptor subunit theta)
- GABRR1 (gamma-aminobutyric acid type A receptor subunit rho1)
- GABRR2 (gamma-aminobutyric acid type A receptor subunit rho2)
- GABRR3 (gamma-aminobutyric acid type A receptor subunit rho3)
- GLRA1 (glycine receptor alpha 1)
- GLRA2 (glycine receptor alpha 2)
- GLRA3 (glycine receptor alpha 3)
- GLRB (glycine receptor beta)
- NMUR2 (neuromedin U receptor 2)
- P2RX5 (purinergic receptor P2X 5)
- PACC1 (proton activated chloride channel 1)
- SLC1A7 (solute carrier family 1 member 7)
- TTYH1 (tweety family member 1)
- TTYH2 (tweety family member 2)
- TTYH3 (tweety family member 3)

Gene list: ligand-gated monoatomic anion channel activity
Link: http://amigo.geneontology.org/amigo/term/GO:0099095
